# GAAAGGU

Organism: Homo sapiens
Source: miEAA, miRBase Seed family mature

microRNAs (1):
- hsa-miR-6730-5p
